Organism: Mus musculus
Source: Enrichr library WikiPathways 2016
Set type: genes taking part in a curated pathway
Resource: http://www.wikipathways.org/index.php/Download_Pathways

Genes (15):
Akt1, Pik3r3, Dgkz, Pdpk1, Pik3cg, Socs2, Irs2, Jak2, Socs1, Lepr, Stat3, Irs1, Lep, Insr, Socs3

Gene list: Leptin Insulin Overlap Mus musculus WP578
